# PD227452

Organism: Homo sapiens
Source: Probes & Drugs

Targets (4):
- CYP1A2 (cytochrome P450 family 1 subfamily A member 2): biochemical pActivity 4.75
- CYP2C19 (cytochrome P450 family 2 subfamily C member 19): biochemical pActivity 5.15
- CYP2C9 (cytochrome P450 family 2 subfamily C member 9): biochemical pActivity 5.6
- CYP3A4 (cytochrome P450 family 3 subfamily A member 4): biochemical pActivity 5.2
